DARS2 (Homo sapiens): relations recorded in curated interaction databases

DARS2 interacts with AARS2 (BioGRID) [PMID 34079125]; ABHD10 (BioGRID) [PMID 33961781]; ACAA2 (BioGRID) [PMID 33961781]; ACBD3 (IntAct) [PMID 23572552]; ACSM5 (BioGRID) [PMID 33961781]; AIFM1 (IntAct/BioGRID) [PMID 29568061, 33961781, 34079125]; AIMP2 (BioGRID) [PMID 9878398]; AK4 (BioGRID) [PMID 33961781]; ALDH18A1 (IntAct/BioGRID) [PMID 32296183]; AMACR (BioGRID) [PMID 33961781]; AOC3 (IntAct/BioGRID) [PMID 32296183]; ARHGAP24 (BioGRID) [PMID 36168627]; ARHGEF26 (BioGRID) [PMID 26186194]; AUH (BioGRID) [PMID 32877691]; AXL (BioGRID) [PMID 36736316]; BBS1 (IntAct/BioGRID) [PMID 27173435]; BIRC3 (BioGRID) [PMID 30948266]; BPNT1 (BioGRID) [PMID 33961781]; C1QBP (BioGRID) [PMID 32877691]; C20orf96 (BioGRID) [PMID 33961781]; CAPZB (BioGRID) [PMID 35271311]; CBR4 (BioGRID) [PMID 33961781]; CCL4 (BioGRID) [PMID 33961781]; CCL4L1 (BioGRID) [PMID 33961781]; CCL4L2 (BioGRID) [PMID 33961781].
DARS2 interacts with CCNF (BioGRID) [PMID 36114006]; CDIPT (IntAct/BioGRID) [PMID 32296183]; CEP135 (IntAct) [PMID 35709258]; CFTR (IntAct) [PMID 35156780, 36012204]; CLEC16A (BioGRID) [PMID 36538041]; CLPP (BioGRID) [PMID 32628020]; CMPK1 (BioGRID) [PMID 35831314]; COL8A2 (BioGRID) [PMID 32296183]; COX8A (BioGRID) [PMID 34079125]; CS (BioGRID) [PMID 34079125]; CUL3 (BioGRID) [PMID 35563538]; CYB561 (IntAct/BioGRID) [PMID 32296183]; DCP2 (BioGRID) [PMID 24778252]; DNAJA3 (BioGRID) [PMID 33957083]; DNAJC2 (BioGRID) [PMID 33957083]; DPYSL5 (IntAct/BioGRID) [PMID 21988832]; EFTUD2 (BioGRID) [PMID 28515276]; EPHA8 (IntAct/BioGRID) [PMID 21988832]; ETFBKMT (BioGRID) [PMID 33961781]; EXD2 (BioGRID) [PMID 32877691]; FAHD1 (BioGRID) [PMID 33961781]; FBXO15 (IntAct/BioGRID) [PMID 30021884]; FEM1A (BioGRID) [PMID 33961781]; FETUB (IntAct/BioGRID) [PMID 32296183]; FHIP2B (IntAct) [PMID 34882091].
DARS2 interacts with FNTA (BioGRID) [PMID 26344197]; FOXB1 (IntAct/BioGRID) [PMID 25609649]; FOXH1 (IntAct/BioGRID) [PMID 25609649]; FOXI2 (IntAct/BioGRID) [PMID 25609649]; FOXL1 (IntAct/BioGRID) [PMID 25609649]; FOXL2 (IntAct/BioGRID) [PMID 25609649]; FSCN1 (BioGRID) [PMID 31298480]; GAPDHS (IntAct/BioGRID) [PMID 28514442, 33961781]; GATD3 (BioGRID) [PMID 32877691]; GCAT (BioGRID) [PMID 33961781]; GLYATL1 (BioGRID) [PMID 33961781]; HSCB (IntAct/BioGRID) [PMID 28380382]; HSPD1 (IntAct/BioGRID) [PMID 28514442, 29568061, 30021884, 33961781]; ILKAP (BioGRID) [PMID 35831314]; ITPA (BioGRID) [PMID 35831314]; KARS1 (BioGRID) [PMID 9878398, 26344197]; KIF14 (BioGRID) [PMID 31586073]; KLHL20 (BioGRID) [PMID 33961781]; LAMP3 (IntAct/BioGRID) [PMID 28514442, 33961781]; LCN1 (BioGRID) [PMID 33961781]; LDHAL6B (BioGRID) [PMID 33961781]; LMBR1L (BioGRID) [PMID 31073040]; LRRC40 (BioGRID) [PMID 35831314]; MALSU1 (BioGRID) [PMID 33961781]; MAPT (BioGRID) [PMID 36634849].
DARS2 interacts with MCUR1 (BioGRID) [PMID 32877691]; MGST3 (IntAct) [PMID 29568061]; MICALL2 (BioGRID) [PMID 35831314]; MOB2 (BioGRID) [PMID 35831314]; MRM1 (BioGRID) [PMID 29568061]; MRM2 (BioGRID) [PMID 33961781]; MRPL12 (IntAct/BioGRID) [PMID 28514442, 33961781]; MRPL21 (BioGRID) [PMID 33961781]; MRPS2 (BioGRID) [PMID 33961781]; MRPS24 (BioGRID) [PMID 33961781]; MRPS30 (BioGRID) [PMID 33961781]; MTG2 (BioGRID) [PMID 32877691, 33961781]; MTIF2 (BioGRID) [PMID 32877691]; MTRF1L (BioGRID) [PMID 32877691]; MYC (BioGRID) [PMID 36424410]; MYCN (BioGRID) [PMID 35013218]; MYL10 (BioGRID) [PMID 33961781]; NARS2 (BioGRID) [PMID 26344197]; NCOA6 (BioGRID) [PMID 35831314]; NDUFS7 (BioGRID) [PMID 33961781]; NIPSNAP3A (BioGRID) [PMID 33961781]; NR2C2 (BioGRID) [PMID 30463901]; NTRK1 (BioGRID) [PMID 25921289]; OCIAD1 (BioGRID) [PMID 33961781]; OPTN (BioGRID) [PMID 33545068].
DARS2 interacts with OXCT2 (BioGRID) [PMID 33961781]; PDHA1 (BioGRID) [PMID 34079125]; PDK1 (IntAct/BioGRID) [PMID 29568061]; PHB1 (BioGRID) [PMID 27025967]; PLAUR (BioGRID) [PMID 26186194]; PLEKHA4 (BioGRID) [PMID 31091453]; PLP2 (IntAct/BioGRID) [PMID 32296183]; POR (BioGRID) [PMID 26344197]; POU2F1 (BioGRID) [PMID 35831314]; PRKN (BioGRID) [PMID 35256949, 35509820]; QRSL1 (BioGRID) [PMID 33961781]; RASL10B (BioGRID) [PMID 33961781]; RBMS1 (BioGRID) [PMID 35831314]; RECQL4 (BioGRID) [PMID 29229926]; RHOA (BioGRID) [PMID 31871319]; RNF123 (BioGRID) [PMID 29676528]; RPA2 (BioGRID) [PMID 26344197]; SEMA4B (BioGRID) [PMID 35831314]; SHC2 (BioGRID) [PMID 33961781]; SLC16A11 (IntAct) [PMID 28666119]; SLC25A10 (BioGRID) [PMID 33961781]; SQSTM1 (BioGRID) [PMID 30581152]; SSBP1 (BioGRID) [PMID 32877691]; SYVN1 (BioGRID) [PMID 31056421]; TERF2 (BioGRID) [PMID 20811636].
DARS2 interacts with THSD7B (IntAct/BioGRID) [PMID 32296183]; TMEM239 (IntAct/BioGRID) [PMID 32296183]; TRAP1 (BioGRID) [PMID 34079125]; TRIM28 (BioGRID) [PMID 29955894]; TRIM43 (BioGRID) [PMID 33961781]; TRIM67 (BioGRID) [PMID 36215168]; TRMT61B (IntAct/BioGRID) [PMID 29568061]; TRMU (BioGRID) [PMID 33961781]; TSPAN33 (IntAct/BioGRID) [PMID 32296183]; UFL1 (BioGRID) [PMID 32807901]; UNC50 (IntAct/BioGRID) [PMID 32296183]; UQCRFS1 (BioGRID) [PMID 33961781]; YARS2 (BioGRID) [PMID 33961781]; YBEY (IntAct/BioGRID) [PMID 28514442, 33961781]; ZUP1 (BioGRID) [PMID 29576527].